Organism: Mus musculus
Source: Alliance of Genome Resources disease annotations
Evidence codes: IEA electronic annotation; TAS traceable author statement

Associated genes (34):
- Alk (anaplastic lymphoma kinase): implicated via orthology, IEA based on ALK (Hsa), Alk (Dme); IEA based on ALK (Hsa)
- Alkal1 (ALK and LTK ligand 1): implicated via orthology, IEA based on ALKAL1 (Hsa)
- Alkal2 (ALK and LTK ligand 2): implicated via orthology, IEA based on ALKAL2 (Hsa)
- Alox5ap (arachidonate 5-lipoxygenase activating protein): marker via orthology, IEA based on ALOX5AP (Hsa)
- Arid1a (AT-rich interaction domain 1A): implicated via orthology, IEA based on ARID1A (Hsa)
- Arid1b (AT-rich interaction domain 1B): implicated via orthology, IEA based on ARID1B (Hsa)
- Cd55 (CD55 molecule, decay accelerating factor for complement): implicated via orthology, IEA based on Cd55 (Rno)
- Cd55b (CD55 molecule, decay accelerating factor for complement B): implicated via orthology, IEA based on Cd55 (Rno)
- Cdkn2a (cyclin dependent kinase inhibitor 2A): implicated via orthology, IEA based on CDKN2A (Hsa)
- Cdkn2b (cyclin dependent kinase inhibitor 2B): implicated via orthology, IEA based on CDKN2A (Hsa)
- Chaf1a (chromatin assembly factor 1, subunit A): marker via orthology, IEA based on CHAF1A (Hsa) | implicated via orthology, IEA based on CHAF1A (Hsa)
- Gas7 (growth arrest specific 7): implicated via orthology, IEA based on gas7a (Dre)
- Igf1r (insulin-like growth factor I receptor): implicated via orthology, IEA based on IGF1R (Hsa)
- Kif1b (kinesin family member 1B): implicated via orthology, IEA based on KIF1B (Hsa)
- Lin28b (lin-28 homolog B): implicated, TAS (Gt(ROSA)26Sor<tm2(CAG-Lin28b,-luc)Jhsc>) PMID:23042116
- Llgl1 (LLGL1 scribble cell polarity complex component): implicated via orthology, IEA based on l(2)gl (Dme)
- Llgl2 (LLGL2 scribble cell polarity complex component): implicated via orthology, IEA based on l(2)gl (Dme)
- Ltk (leukocyte tyrosine kinase): implicated via orthology, IEA based on Alk (Dme), ltk (Dre)
- Mtfp1 (mitochondrial fission process 1): marker via orthology, IEA based on MTFP1 (Hsa)
- Mycn (Mycn proto-oncogene, bHLH transcription factor): implicated via orthology, IEA based on MYCN (Hsa)
- Mycs (myc-like oncogene, s-myc protein): implicated via orthology, IEA based on MYCN (Hsa)
- Nf1 (neurofibromin 1): implicated via orthology, IEA based on nf1a (Dre)
- Nkain2 (Na+/K+ transporting ATPase interacting 2): marker via orthology, IEA based on NKAIN2 (Hsa)
- Nme1 (NME/NM23 nucleoside diphosphate kinase 1): implicated via orthology, IEA based on NME1 (Hsa)
- Nodal (nodal growth differentiation factor): marker via orthology, IEA based on NODAL (Hsa)
- Nsd1 (nuclear receptor-binding SET-domain protein 1): implicated via orthology, IEA based on NSD1 (Hsa)
- Ntrk1 (neurotrophic tyrosine kinase, receptor, type 1): marker via orthology, IEA based on NTRK1 (Hsa)
- Pecam1 (platelet/endothelial cell adhesion molecule 1): implicated via orthology, IEA based on PECAM1 (Hsa)
- Phox2b (paired-like homeobox 2b): implicated via orthology, IEA based on PHOX2B (Hsa)
- Pramel13 (PRAME like 13): marker via orthology, IEA based on PRAME (Hsa)
- Scnn1a (sodium channel, nonvoltage-gated 1 alpha): marker via orthology, IEA based on SCNN1A (Hsa)
- Snrpe (small nuclear ribonucleoprotein E): marker via orthology, IEA based on SNRPE (Hsa)
- Trp53 (transformation related protein 53): implicated via orthology, IEA based on tp53 (Dre)
- Trp73 (transformation related protein 73): implicated via orthology, IEA based on TP73 (Hsa)

Further genes annotated to more specific terms (1):
Hif1a

Disease: neuroblastoma
An autonomic nervous system neoplasm that derives from immature nerve cells.
Identifier: DOID:769
Synonyms: neuroblastomas
Parent terms: is a autonomic nervous system neoplasm; is a Primitive Peripheral Neuroectodermal Tumors; is a Neuroblastic Tumor
Child terms with annotated genes: olfactory neuroblastoma (1)
